Organism: Homo sapiens
Source: Enrichr library BioPlex 2017
Set type: proteins that physically interact with the named protein or belong to its complex
Resource: http://bioplex.hms.harvard.edu/

Genes (12):
CCDC85C, EIF2B3, SAAL1, KIAA0319L, ATP6V0A1, ATP6V0A2, CD320, VAMP3, EIF2B4, TMEM11, POGZ, ARV1

Gene set: CD4
